Organism: Homo sapiens
Source: miEAA, NPInter precursor

microRNAs (2):
hsa-mir-32 hsa-mir-6807

microRNA set: NONHSAG044553
